# copper ion export (GO:0060003)

Organism: Mus musculus
Source: miEAA, GO Annotations indirect mature

microRNAs (9):
- mmu-miR-1b-5p
- mmu-miR-466o-3p
- mmu-miR-15a-5p
- mmu-miR-466f-3p
- mmu-miR-466p-3p
- mmu-miR-466m-3p
- mmu-miR-466c-3p
- mmu-miR-466b-3p
- mmu-miR-124-3p
